regulation of synaptic membrane adhesion
Homo sapiens, SynGO expert annotations, shown on human orthologs

Identifier: GO:0099179
Parent terms: under synapse adhesion between pre- and post-synapse

Genes annotated directly (7):
- PCDH8 (protocadherin 8): (Cultured neurons, Non-neuronal tissue, Genetic transformation, Over-expression, Confocal, Microscopy) PMID 17988630
- LRFN3 (leucine rich repeat and fibronectin type III domain containing 3): (Cultured neurons, Non-neuronal tissue, Genetic transformation, Over-expression, Confocal, Whole-cell patch clamp, IP + WB/MSMS) PMID 27480238
- MDGA2 (MAM domain containing glycosylphosphatidylinositol anchor 2): (Intact tissue, Cultured neurons, Non-neuronal tissue, Genetic transformation, Over-expression, Confocal, Whole-cell patch clamp) PMID 27608760
- MAPK14 (mitogen-activated protein kinase 14): (Cultured neurons, Non-neuronal tissue, Over-expression, Antagonist / agonist, Antibody, Confocal, Western blot) PMID 17988630
- MDGA1 (MAM domain containing glycosylphosphatidylinositol anchor 1): (Cultured neurons, Non-neuronal tissue, Over-expression, Confocal, Whole-cell patch clamp) PMID 28641112
- MAGI2 (membrane associated guanylate kinase, WW and PDZ domain containing 2): (Cultured neurons, RNAi / shRNA, Antibody, Confocal) PMID 23751499
- TAOK2 (TAO kinase 2): (Cultured neurons, Non-neuronal tissue, Over-expression, Confocal, Western blot) PMID 17988630
